# manganese ion binding (GO:0030145)

Organism: Caenorhabditis elegans
Source: WormEnrichr library GO Molecular Function 2018
Set type: genes annotated to a Gene Ontology molecular function

Genes (10):
- argn-1 (Arginase)
- crn-1 (Flap endonuclease 1)
- famk-1 (Extracellular serine/threonine protein kinase CeFam20)
- ipgm-1 (2,3-bisphosphoglycerate-independent phosphoglycerate mutase)
- mre-11 (Double-strand break repair protein mre-11)
- pck-1 (Phosphoenolpyruvate carboxykinase)
- pck-2 (Phosphoenolpyruvate carboxykinase)
- pck-3 (phosphoenolpyruvate carboxykinase (GTP))
- ttx-7 (Inositol monophosphatase ttx-7)
- wrn-1 (ATP-dependent helicase wrn-1)
